Gene set: PMC10243915-uxad037 Suppl Supplementary Table S1B-Table s3b.pdf-463-RAG1 RAG1
Species: Homo sapiens
Database: Enrichr library Rummagene transcription factors
Study: PMC10243915
Set type: gene sets mined from supplementary tables of open-access papers
Resource: https://rummagene.com/

Genes (35):
KANK4, KTN1, COL19A1, S100A7A, MIA2, TAF1, SERTAD1, TAF1L, CFAP69, PSMC3, DIO2, PRM2, EFCAB12, PHKB, CTAGE6, CTAGE1, LOXL3, AURKB, S100A7, LRRC17, SARAF, S100A7P3, FYCO1, CNN3, BHMT2,
ROBO4, TGM1, KRTCAP2, CTAGE8, SYNE3, PELO, CTAGE9, CTAGE4, CDCA5, CTAGE15
